Organism: Homo sapiens
Source: Human Protein Atlas

Genes (66):
- ABCA1 (ATP binding cassette subfamily A member 1)
- APOA1 (apolipoprotein A1)
- APOB (apolipoprotein B)
- APOBR (apolipoprotein B receptor)
- APOE (apolipoprotein E)
- APOF (apolipoprotein F)
- APOL1 (apolipoprotein L1)
- ARV1 (ARV1 fatty acid homeostasis modulator)
- CETP (cholesteryl ester transfer protein)
- CUBN (cubilin)
- CYB5R3 (cytochrome b5 reductase 3)
- CYP11A1 (cytochrome P450 family 11 subfamily A member 1)
- CYP27A1 (cytochrome P450 family 27 subfamily A member 1)
- CYP2D6 (cytochrome P450 family 2 subfamily D member 6 (gene/pseudogene))
- CYP39A1 (cytochrome P450 family 39 subfamily A member 1)
- CYP46A1 (cytochrome P450 family 46 subfamily A member 1)
- CYP51A1 (cytochrome P450 family 51 subfamily A member 1)
- CYP7A1 (cytochrome P450 family 7 subfamily A member 1)
- CYP7B1 (cytochrome P450 family 7 subfamily B member 1)
- DHCR24 (24-dehydrocholesterol reductase)
- DHCR7 (7-dehydrocholesterol reductase)
- DISP3 (dispatched RND transporter family member 3)
- EBP (EBP cholestenol delta-isomerase)
- ERLIN1 (ER lipid raft associated 1)
- ERLIN2 (ER lipid raft associated 2)
- FDFT1 (farnesyl-diphosphate farnesyltransferase 1)
- FDPS (farnesyl diphosphate synthase)
- FDX1 (ferredoxin 1)
- FDXR (ferredoxin reductase)
- GBA1 (glucosylceramidase beta 1)
- GBA2 (glucosylceramidase beta 2)
- HDLBP (high density lipoprotein binding protein)
- HMGCR (3-hydroxy-3-methylglutaryl-CoA reductase)
- HMGCS1 (3-hydroxy-3-methylglutaryl-CoA synthase 1)
- HMGCS2 (3-hydroxy-3-methylglutaryl-CoA synthase 2)
- IDI1 (isopentenyl-diphosphate delta isomerase 1)
- IDI2 (isopentenyl-diphosphate delta isomerase 2)
- INSIG1 (insulin induced gene 1)
- INSIG2 (insulin induced gene 2)
- LBR (lamin B receptor)
- LCAT (lecithin-cholesterol acyltransferase)
- LDLR (low density lipoprotein receptor)
- LDLRAP1 (low density lipoprotein receptor adaptor protein 1)
- LIMA1 (LIM domain and actin binding 1)
- LIPE (lipase E, hormone sensitive type)
- MBTPS1 (membrane bound transcription factor peptidase, site 1)
- MBTPS2 (membrane bound transcription factor peptidase, site 2)
- MSMO1 (methylsterol monooxygenase 1)
- MVD (mevalonate diphosphate decarboxylase)
- MVK (mevalonate kinase)
- NFE2L1 (NFE2 like bZIP transcription factor 1)
- NPC1
- NPC1L1
- NPC2
- NSDHL (NAD(P) dependent 3-beta-hydroxysteroid dehydrogenase NSDHL)
- PCSK9 (proprotein convertase subtilisin/kexin type 9)
- PMVK (phosphomevalonate kinase)
- PRKAA1 (protein kinase AMP-activated catalytic subunit alpha 1)
- PRKAA2 (protein kinase AMP-activated catalytic subunit alpha 2)
- SCAP (SREBF chaperone)
- SOAT1 (sterol O-acyltransferase 1)
- SOAT2 (sterol O-acyltransferase 2)
- SREBF1 (sterol regulatory element binding transcription factor 1)
- SREBF2 (sterol regulatory element binding transcription factor 2)
- TM7SF2 (transmembrane 7 superfamily member 2)
- VLDLR (very low density lipoprotein receptor)

Gene class: Cholesterol metabolism
